Organism: Mus musculus
Source: MouseCyc, ConsensusPathDB

Genes (3):
Oxct1, Acat1, Acat2

Pathway: acetoacetate degradation (to acetyl CoA)
